ILsoR
Caenorhabditis elegans, Alliance of Genome Resources curated wild-type expression

Inner labial socket

Identifier: WBbt:0004517
Parent terms: is a IL socket cell; part of IL sensillum right; part of anterior ganglion (ant)

Genes expressed here (12):
- dpy-31 (Zinc metalloproteinase dpy-31): (Nematoda Life Stage, in situ reporter) PMID:20109220
- ets-4 (Transcription factor ets-4): (Nematoda Life Stage, in situ reporter) PMID:11175356
- inx-12 (Innexin-12): (Nematoda Life Stage, in situ reporter) PMID:19621339
- inx-13 (Innexin): (Nematoda Life Stage, in situ reporter) PMID:19621339
- inx-5 (Innexin-5): (Nematoda Life Stage, in situ reporter) PMID:19621339
- inx-8 (Innexin-8): (Nematoda Life Stage, in situ reporter) PMID:19621339
- itx-1 (InTestinal NeureXin-like): (Nematoda Life Stage, in situ reporter) PMID:21055481
- lev-8 (AcetylCholine Receptor): (Nematoda Life Stage, in situ reporter) PMID:15773900
- npr-10 (G-protein coupled receptors family 1 profile domain-containing protein): (Nematoda Life Stage, in situ reporter) PMID:34465863
- pnc-1 (nicotinamidase): (Nematoda Life Stage, in situ reporter) PMID:24753121
- ptr-10 (SSD domain-containing protein): (Nematoda Life Stage, in situ reporter) PMID:18508862
- wrt-6 (Warthog protein 6 N-product): (Nematoda Life Stage, in situ reporter) PMID:10523520
